nose disease
Caenorhabditis elegans, Alliance of Genome Resources disease annotations

Disorders of the nose, general or unspecified.

Identifier: DOID:2825
Synonyms: disorder of the nose; nasal disease; Nasal Diseases; Nasal Disorder; nasal disorders; nose diseases
Parent terms: is a Otorhinolaryngologic Diseases; is a upper respiratory tract disease
Child terms with annotated genes: paranasal sinus disease (26); nasal cavity disease (123); Nasal Polyps (1); Nose Neoplasms (20)
Evidence codes: IEA electronic annotation

Associated genes (40):
- sod-3 (Superoxide dismutase): marker via orthology, IEA based on SOD2 (Hsa)
- pgp-12 (P-GlycoProtein related): marker via orthology, IEA based on ABCB1 (Hsa)
- sod-5 (Superoxide dismutase): marker via orthology, IEA based on SOD1 (Hsa)
- pgp-4 (P-GlycoProtein related): marker via orthology, IEA based on ABCB1 (Hsa)
- mec-6 (Mechanosensory abnormality protein 6): marker via orthology, IEA based on PON1 (Hsa)
- pgp-6 (P-GlycoProtein related): marker via orthology, IEA based on ABCB1 (Hsa)
- ver-4 (Tyrosine-protein kinase receptor ver-4): marker via orthology, IEA based on KDR (Hsa)
- poml-3 (SMP-30/Gluconolactonase/LRE-like region domain-containing protein): marker via orthology, IEA based on PON1 (Hsa)
- poml-4 (Arylesterase): marker via orthology, IEA based on PON1 (Hsa)
- F11E6.8 (Protein kinase domain-containing protein;Serine-threonine/tyrosine-protein kinase catalytic domain-containing protein): marker via orthology, IEA based on MET (Hsa)
- let-756 (Protein let-756): marker via orthology, IEA based on FGF1 (Hsa), FGF2 (Hsa)
- K03B8.6 (uncharacterized protein): implicated via orthology, IEA based on MMP9 (Hsa) | marker via orthology, IEA based on MMP9 (Hsa)
- ver-1 (Protein ver-1): marker via orthology, IEA based on KDR (Hsa)
- jun-1 (BZIP domain-containing protein;Transcription factor jun-1): marker via orthology, IEA based on JUN (Hsa)
- pgp-8 (P-GlycoProtein related): marker via orthology, IEA based on ABCB1 (Hsa)
- sta-1 (Signal transducer and activator of transcription 1): implicated via orthology, IEA based on STAT3 (Hsa)
- gst-23 (Glutathione S-transferase): implicated via orthology, IEA based on GSTM1 (Hsa)
- ver-3 (Tyrosine-protein kinase receptor ver-3): marker via orthology, IEA based on KDR (Hsa)
- pgp-14 (P-glycoprotein 14): marker via orthology, IEA based on ABCB1 (Hsa)
- sod-2 (Superoxide dismutase): marker via orthology, IEA based on SOD2 (Hsa)
- egrh-1 (Early growth response factor homolog 1): marker via orthology, IEA based on EGR1 (Hsa)
- ctl-2 (Peroxisomal catalase 1): marker via orthology, IEA based on CAT (Hsa)
- pgp-7 (P-GlycoProtein related): marker via orthology, IEA based on ABCB1 (Hsa)
- egrh-2 (C2H2-type domain-containing protein): marker via orthology, IEA based on EGR1 (Hsa)
- pgp-5 (P-GlycoProtein related): marker via orthology, IEA based on ABCB1 (Hsa)
- ctl-1 (Catalase-2): marker via orthology, IEA based on CAT (Hsa)
- pgp-3 (Multidrug resistance protein pgp-3): marker via orthology, IEA based on ABCB1 (Hsa)
- gst-10 (Glutathione S-transferase P 10;glutathione transferase): implicated via orthology, IEA based on GSTM1 (Hsa)
- nab-1 (Neurabin-1): marker via orthology, IEA based on PPP1R9B (Hsa)
- zmp-5 (Peptidase metallopeptidase domain-containing protein): marker via orthology, IEA based on MMP1 (Hsa), MMP2 (Hsa)
- pgp-1 (Multidrug resistance protein pgp-1): marker via orthology, IEA based on ABCB1 (Hsa)
- pgp-9 (P-GlycoProtein related): marker via orthology, IEA based on ABCB1 (Hsa)
- pde-4 (Phosphodiesterase;putative 3',5'-cyclic-AMP phosphodiesterase pde-4): implicated via orthology, IEA based on PDE4D (Hsa)
- F25D1.3 (Interleukin-17): marker via orthology, IEA based on IL17F (Hsa)
- ctl-3 (Catalase): marker via orthology, IEA based on CAT (Hsa)
- pgp-2 (ABC-type xenobiotic transporter): marker via orthology, IEA based on ABCB1 (Hsa)
- poml-2 (Arylesterase): marker via orthology, IEA based on PON1 (Hsa)
- cht-1 (putative endochitinase): marker via orthology, IEA based on CHIA (Hsa), CHIT1 (Hsa)
- nex-3 (Annexin): marker via orthology, IEA based on ANXA1 (Hsa)
- sod-1 (Superoxide dismutase): marker via orthology, IEA based on SOD1 (Hsa)

Further genes annotated to more specific terms (97):
acn-1, adm-2, blmp-1, C02D5.4, cdc-42, cdh-8, ced-9, cki-2, cnp-2, csp-1, csp-2, cyp-14A2, cyp-14A3, cyp-14A5, cyp-23A1, cyp-33A1, cyp-33B1, cyp-33C1, cyp-33C11, cyp-33C12, cyp-33C2, cyp-33C3, cyp-33C4, cyp-33C5, cyp-33C6,
cyp-33C7, cyp-33C8, cyp-33C9, cyp-33D1, cyp-33D3, cyp-33E1, cyp-33E2, cyp-34A1, cyp-34A10, cyp-34A2, cyp-34A5, cyp-34A6, cyp-34A7, cyp-34A8, cyp-34A9, cyp-35A1, cyp-35A2, cyp-35A3, cyp-35A4, cyp-35A5, cyp-35B1, cyp-35B2, cyp-35B3, cyp-35C1, cyp-35D1,
cyp-36A1, cyp-44A1, dach-1, dib-1, eat-3, egl-4, ercc-1, F56A4.3, F56A4.4, fis-1, fis-2, fzo-1, glb-14, glb-34, gnrr-4, gop-1, gpx-3, gpx-4, gpx-5, gst-1, gst-25, gst-41, gst-44, gsto-1, gsto-2,
gsto-3, haf-7, haf-8, mif-1, nhr-23, pat-3, pik-1, pvf-1, rde-4, sex-1, snfc-5, sox-2, srp-2, srp-8, tbx-33, tkr-2, tns-1, xpc-1, Y45F10D.7, Y45G12C.3, Y46B2A.3, zyx-1
